# COPI-coated vesicle membrane

Organism: Bos taurus
Source: Gene Ontology annotations
Aspect: cellular component
Evidence codes: IEA electronic annotation; ISS sequence or structural similarity

The lipid bilayer surrounding a COPI-coated vesicle.

Genes annotated directly (2):
- KDELR2 (KDEL endoplasmic reticulum protein retention receptor 2): colocalizes with, ISS | located in, IEA
- KDELR1 (KDEL endoplasmic reticulum protein retention receptor 1): colocalizes with, IEA | located in, IEA

Genes annotated directly: located in, IEA (10):
COPG2, COPB1, COPZ2, KDELR3, COPA, COPG1, COPE, ARCN1, COPB2, COPZ1

Further genes annotated to more specific terms (3):
DIPK2A, SCYL1, TMED3

Identifier: GO:0030663
Synonyms: COPI coated vesicle membrane
Parent terms: is a Golgi-associated vesicle membrane; is a coated vesicle membrane; part of COPI-coated vesicle
Child terms with annotated genes: COPI vesicle coat (12)
